# response to type I interferon

Organism: Homo sapiens
Source: Gene Ontology annotations
Aspect: biological process
Evidence codes: IDA direct assay; IEA electronic annotation; IMP mutant phenotype; ISS sequence or structural similarity; TAS traceable author statement

Any process that results in a change in state or activity of a cell or an organism (in terms of movement, secretion, enzyme production, gene expression, etc.) as a result of a type I interferon stimulus. Type I interferons include the interferon-alpha, beta, delta, episilon, zeta, kappa, tau, and omega gene families.

Genes annotated directly (10):
- CH25H (cholesterol 25-hydroxylase): involved in, IDA PMID:33239446
- IKBKE (inhibitor of nuclear factor kappa B kinase subunit epsilon): involved in, IEA
- ISG15 (ISG15 ubiquitin like modifier): involved in, IDA PMID:22859821
- MX1 (MX dynamin like GTPase 1): involved in, TAS PMID:21859714
- SETD2 (SET domain containing 2, histone lysine methyltransferase): involved in, IDA PMID:28753426
- SHFL (shiftless antiviral inhibitor of ribosomal frameshifting): involved in, IDA PMID:26735137
- SHMT2 (serine hydroxymethyltransferase 2): involved in, IDA PMID:24075985
- SMPD1 (sphingomyelin phosphodiesterase 1): involved in, IDA PMID:20807762
- SP100 (SP100 nuclear body protein): involved in, IDA PMID:15247905; IDA PMID:16873258; IMP PMID:8810287; IDA PMID:9230084
- TRIM56 (tripartite motif containing 56): involved in, ISS

Further genes annotated to more specific terms (81):
- ADRM1 (ADRM1 26S proteasome ubiquitin receptor)
- AZI2 (5-azacytidine induced 2)
- C9JQL5
- CR2 (complement C3d receptor 2)
- HDAC4 (histone deacetylase 4)
- IFI27 (interferon alpha inducible protein 27)
- IFIT1 (interferon induced protein with tetratricopeptide repeats 1)
- IFITM1 (interferon induced transmembrane protein 1)
- IFITM2 (interferon induced transmembrane protein 2)
- IFITM3 (interferon induced transmembrane protein 3)
- IFNA1 (interferon alpha 1)
- IFNA10 (interferon alpha 10)
- IFNA14 (interferon alpha 14)
- IFNA16 (interferon alpha 16)
- IFNA17 (interferon alpha 17)
- IFNA2 (interferon alpha 2)
- IFNA21 (interferon alpha 21)
- IFNA4 (interferon alpha 4)
- IFNA5 (interferon alpha 5)
- IFNA6 (interferon alpha 6)
- IFNA7 (interferon alpha 7)
- IFNA8 (interferon alpha 8)
- IFNAR1 (interferon alpha and beta receptor subunit 1)
- IFNAR2 (interferon alpha and beta receptor subunit 2)
- IFNB1 (interferon beta 1)
- IFNE (interferon epsilon)
- IFNK (interferon kappa)
- IFNW1 (interferon omega 1)
- IRAK1 (interleukin 1 receptor associated kinase 1)
- IRF3 (interferon regulatory factor 3)
- IRF7 (interferon regulatory factor 7)
- JAK1 (Janus kinase 1)
- MAVS (mitochondrial antiviral signaling protein)
- MYD88 (MYD88 innate immune signal transduction adaptor)
- OAS1 (2'-5'-oligoadenylate synthetase 1)
- OAS2 (2'-5'-oligoadenylate synthetase 2)
- OAS3 (2'-5'-oligoadenylate synthetase 3)
- OASL (2'-5'-oligoadenylate synthetase like)
- PSMA1 (proteasome 20S subunit alpha 1)
- PSMA2 (proteasome 20S subunit alpha 2)
- PSMA3 (proteasome 20S subunit alpha 3)
- PSMA4 (proteasome 20S subunit alpha 4)
- PSMA5 (proteasome 20S subunit alpha 5)
- PSMA6 (proteasome 20S subunit alpha 6)
- PSMA7 (proteasome 20S subunit alpha 7)
- PSMB1 (proteasome 20S subunit beta 1)
- PSMB2 (proteasome 20S subunit beta 2)
- PSMB3 (proteasome 20S subunit beta 3)
- PSMB4 (proteasome 20S subunit beta 4)
- PSMB5 (proteasome 20S subunit beta 5)
- PSMB6 (proteasome 20S subunit beta 6)
- PSMB7 (proteasome 20S subunit beta 7)
- PSMC1 (proteasome 26S subunit, ATPase 1)
- PSMC2 (proteasome 26S subunit, ATPase 2)
- PSMC3 (proteasome 26S subunit, ATPase 3)
- PSMC4 (proteasome 26S subunit, ATPase 4)
- PSMC5 (proteasome 26S subunit, ATPase 5)
- PSMC6 (proteasome 26S subunit, ATPase 6)
- PSMD1 (proteasome 26S subunit, non-ATPase 1)
- PSMD11 (proteasome 26S subunit, non-ATPase 11)
- PSMD12 (proteasome 26S subunit, non-ATPase 12)
- PSMD13 (proteasome 26S subunit, non-ATPase 13)
- PSMD14 (proteasome 26S subunit, non-ATPase 14)
- PSMD2 (proteasome 26S subunit ubiquitin receptor, non-ATPase 2)
- PSMD3 (proteasome 26S subunit, non-ATPase 3)
- PSMD4 (proteasome 26S subunit ubiquitin receptor, non-ATPase 4)
- PSMD6 (proteasome 26S subunit, non-ATPase 6)
- PSMD7 (proteasome 26S subunit, non-ATPase 7)
- PSMD8 (proteasome 26S subunit, non-ATPase 8)
- PSME1 (proteasome activator subunit 1)
- PSME2 (proteasome activator subunit 2)
- SEM1 (SEM1 26S proteasome subunit)
- SIN3A (SIN3 transcription regulator family member A)
- STAT1 (signal transducer and activator of transcription 1)
- STAT2 (signal transducer and activator of transcription 2)
- TANK (TRAF family member associated NFKB activator)
- TBK1 (TANK binding kinase 1)
- TBKBP1 (TBK1 binding protein 1)
- TRAF3 (TNF receptor associated factor 3)
- TRIM65 (tripartite motif containing 65)
- TYK2 (tyrosine kinase 2)

Identifier: GO:0034340
Synonyms: response to type I IFN
Parent terms: is a response to cytokine; part of innate immune response
Child terms with annotated genes: cellular response to type I interferon (83)
